# GO0051861 glycolipid binding

Organism: Homo sapiens
Source: miEAA, miRWalk GO mature

microRNAs (6):
hsa-let-7b-5p, hsa-miR-373-3p, hsa-miR-484, hsa-miR-125b-5p, hsa-miR-335-5p, hsa-miR-196a-5p
